Organism: Homo sapiens
Source: DisGeNET, all sources
Class: Disease or Syndrome

Score below 0.1, mostly text-mined (9):
TTN, COMT, PPP5C, PPT1, SLC6A4, TAC1, ZFP36, SH3BP4, MTG1

Disease: Soft tissue rheumatism
UMLS: C0553642
